# cellular response to methionine

Organism: Rattus norvegicus
Source: Gene Ontology annotations
Aspect: biological process
Evidence codes: IEP expression pattern; ISO sequence orthology; ISS sequence or structural similarity

Any process that results in a change in state or activity of a cell (in terms of movement, secretion, enzyme production, gene expression, etc.) as a result of a methionine stimulus.

Genes annotated directly (7):
- Mapk1 (mitogen activated protein kinase 1): involved in, IEP PMID:22676582
- Mat2a (methionine adenosyltransferase 2A): involved in, ISO
- Mtor (mechanistic target of rapamycin kinase): involved in, ISO
- Mtr (5-methyltetrahydrofolate-homocysteine methyltransferase): involved in, IEP PMID:1201245
- Nfe2l2 (NFE2 like bZIP transcription factor 2): involved in, IEP PMID:22676582
- Prmt1 (protein arginine methyltransferase 1): involved in, ISS; ISO
- Samtor (S-adenosylmethionine sensor upstream of mTORC1): involved in, ISO

Identifier: GO:0061431
Parent terms: is a cellular response to nutrient; is a cellular response to amino acid stimulus; is a cellular response to nitrogen compound; is a cellular response to oxygen-containing compound; is a response to methionine
